# Thymus Hyperplasia

Organism: Homo sapiens
Source: DisGeNET, all sources
Class: Disease or Syndrome

Score 0.1 to 0.3 (4):
FOXN1 AKT1 PTEN PUF60

Score below 0.1, mostly text-mined (26):
HLA-DQA1, CXCL13, HLA-DRB1, THM, RBM45, ACHE, ADRB2, CCND1, CHRNB1, CHRNE, ESR1, MTOR, HLA-DRB3, LTA, MICB, POMC, MAPK3, CCL21, TSHR, TYMS, KLRK1, CD274, FOXP3, KISS1R, MICA,
KLRC4-KLRK1

UMLS: C0040115
